# alanine:sodium symporter activity

Organism: Mus musculus
Source: Gene Ontology annotations
Aspect: molecular function
Evidence codes: EXP inferred from experiment; IEA electronic annotation; ISO sequence orthology; ISS sequence or structural similarity

Enables the transfer of a solute or solutes from one side of a membrane to the other according to the reaction: alanine(out) + Na+(out) = alanine(in) + Na+(in).

Genes annotated directly (6):
- Slc38a1 (solute carrier family 38, member 1): enables, EXP PMID:11325958; ISS; ISO; IEA
- Slc6a15 (solute carrier family 6 (neurotransmitter transporter), member 15): enables, EXP PMID:16185194; ISO
- Slc38a2 (solute carrier family 38, member 2): enables, ISS; ISO; IEA
- Slc38a4 (solute carrier family 38, member 4): enables, EXP PMID:12537539; EXP PMID:23301202; EXP PMID:23451088; ISS; 2 more
- Slc6a19 (solute carrier family 6 (neurotransmitter transporter), member 19): enables, ISS; ISO
- Slc6a17 (solute carrier family 6 (neurotransmitter transporter), member 17): enables, ISS

Further genes annotated to more specific terms (1):
Slc38a7

Identifier: GO:0015655
Synonyms: sodium:alanine symporter activity
Parent terms: is a amino acid:sodium symporter activity; is a organic acid:sodium symporter activity; is a alanine transmembrane transporter activity
Child terms with annotated genes: L-asparagine:sodium symporter activity (5); L-glutamine:sodium symporter activity (1)
